GO term: signaling receptor ligand precursor processing
Species: Mus musculus
Database: Gene Ontology annotations
Description: The cleavage of a peptide bond in a precursor form of a signaling receptor ligand, resulting in the mature (active) form of the ligand.
Identifier: GO:0140448
Parent terms: is a protein processing
Child terms with annotated genes: peptide hormone processing (39); neuropeptide processing (1); cytokine precursor processing (5)
Aspect: biological process
Evidence codes: IBA biological aspect of ancestor; IDA direct assay; IEA electronic annotation; IGI genetic interaction; IMP mutant phenotype; ISO sequence orthology

Genes annotated directly (7):
- Adam10 (a disintegrin and metallopeptidase domain 10): involved in, IMP PMID:14993236; IMP PMID:31838721; ISO PMID:23637177
- Adam17 (a disintegrin and metallopeptidase domain 17): involved in, IMP PMID:14993236; IMP PMID:17169360; IMP PMID:28751722; ISO PMID:23637177
- Bace1 (beta-site APP cleaving enzyme 1): involved in, IMP PMID:17099708; IEA
- Bace2 (beta-site APP-cleaving enzyme 2): involved in, IGI with Adam10 PMID:31838721; IMP PMID:31838721; IEA
- Casp1 (caspase 1): involved in, ISO
- Cstl1 (cystatin-like 1): involved in, IDA PMID:12869695; IBA
- Mep1a (meprin 1 alpha): involved in, IBA; ISO PMID:22923609

Further genes annotated to more specific terms (38):
Ace, Ace2, Ace3, Anpep, Atp6ap2, Chst8, Cma1, Corin, Cpa3, Cpe, Ctsl, Disp1, Ece1, Ece2, Eef1ece2, Enpep, Ero1b, Furin, Hid1, Hsp90b1, Ins2, Lvrn, Mme, P4hb, Pcsk1,
Pcsk1n, Pcsk2, Pcsk4, Pcsk5, Pcsk6, Prcp, Prep, Ren1, Ren2, Scg5, Slc30a5, Slc30a8, Yipf5
